Organism: Homo sapiens
Source: Harmonizome dataset HMDB Metabolites of Enzymes
Set type: metabolite
Association: protein-metabolite associations by manual literature curation
Measurement: association by literature curation

Genes (34):
APOA1, APOA4, APOA5, APOB, APOC3, APOE, CD36, CEL, CES1, CETP, CPT1A, CPT1B, CPT2, DGAT1, DGAT2, LIPA, LIPC, LIPE, LIPF, LIPG, LPL, MGLL, MOGAT1, MOGAT2, MOGAT3,
MTTP, P4HB, PLB1, PNLIP, PNLIPRP1, PNLIPRP2, PNPLA3, PNPLA4, SLC27A1

Gene set: TG(22:0/22:6(4Z,7Z,10Z,13Z,16Z,19Z)/20:3n6)
Link: http://www.hmdb.ca/metabolites/HMDB46969
